# RBFOX2 (RNA binding fox-1 homolog 2) (part 5 of 6)

Organism: Homo sapiens
Source: GTRD 20.06
Method: at least one ChIP-seq meta-cluster of the factor in the promoter, -1000 to +100 bp from the transcription start site

Bound genes, continued:
DOCK10, NEURL3, EXOSC4, NHEJ1, ZNF570, AC134682.1, TMEM245, NFAT5, GLOD4, PUM2, ENSG00000259784, DDX19A, ATP6V1C2, EEF1A1P23, DCDC1, FNBP1L, ILRUN-AS1, RAPGEF5, WDR91, PAQR8, DNALI1, ENSG00000258072, ZNF852, PCYT2, LOC643381,
EP400, PODNL1, ENSG00000277524, GOLGA8A, MYO1C, ENSG00000256632, ANKRD65, RRP1, ENSG00000259788, NADK2, ENSG00000214533, PPIF, DRC4, SCYL2, PPP1R8, SNX7, PSD4, MIR4434, TCIRG1, AC126696.1, NMNAT1, ATP6V1H, LTBP1, HOMER1, TMEM38B,
HMGCR, ITGA6, SRXN1, MTG2, CCND1, LAMTOR5-AS1, LDHA, MSX1, TMPO, P4HB, PEX6, MAMDC4, GALNT3, RAB3D, DMAC2, ENSG00000258924, CENATAC, ETNK1-DT, PRPS1, TMEM170B, FRS2, TUBB3, PHC2, CHMP4C, KCTD12,
SNORC, WDR25, RBP5, LINC01876, PLBD1, FAM86GP, SACS, TMEM243, ZNF69, ENSG00000186448, ULK1, YTHDC1, TNRC6A, RBM14-RBM4, INPP1, CXCL12, CYGB, AL031710.2, JARID2, KBTBD2, PHF23, CHMP7, MAP2K4, ENSG00000279865, TRIM38,
RPS27L, ENSG00000223478, IFT70A, C2CD4A, AC135279.4, ARFGEF1-DT, SBF2-AS1, CEP131, TMTC3, TRIM59, LINC01426, ANKRD37, TFB1M, ENSG00000229776, C1orf56, MBOAT2, NDRG2, POLR2B, MALSU1, FAM204A, WIZ, ZNF24, PTPN6, KLHL36, FGF20,
GPAA1, ENSG00000247199, TTC19, H4C11, USP3-AS1, ENSG00000272617, VAMP8, GCDH, STIM1, STX16, CPT1B, AC020765.2, ENSG00000229947, ENSG00000227398, LINC00520, AC009065.7, CEBPB-AS1, PHF21A, ITGB7, TTLL11, NEUROG2-AS1, RARRES2, TACC2, NOP10, GRIK1-AS3,
ZNF35, ENSG00000224637, SEMA4C, RPIA, SKOR1-AS1, ENSG00000263293, SS18L1, FGFR3, PPP1R12C, ENSG00000236380, LY6S-AS1, ENSG00000261349, CCNP, GGT1, SNX30-DT, SOX6, SPACA9, RPS29, CENPI, NETO2, LYL1, DACT3, ENSG00000267280, AP001107.3, NLGN2,
BIK, TRAK1, PYGB, AURKB, HPS1, ATG16L2, PIGO, SAP30BP, FLJ38576, C1orf216, CCDC8, CCDC116, STAU1, ENSG00000272677, DYM, DGKK, ENSG00000267185, ADAMTS18, EMC9, ARL4D, BCR, DCXR-DT, KBTBD7, FTH1, ZEB1,
CEP57L1, ENSG00000231808, MRPS23, TBCD, ALKBH2, CWF19L1, ENSG00000250600, PLAA, UTP4, HYKK, MIR6832, GLUD1, FMC1, ANKRD9, KLHDC10, CDCA4, LINC02980, ZNF593OS, TLN1, ATP8B1-AS1, KPNB1, ENSG00000253549, ANKRD20A11P, UPK2, SYS1-DBNDD2,
ETAA1, GATA3, ZNF597, RN7SKP114, LRP5L, DHFR2, UTS2B, TAB1, ENSG00000228007, NUDT1, ENSG00000226314, ZBED8, FOSB, SLC28A2-AS1, SLC6A11, CARD6, B3GALT1-AS1, HNRNPR, ZNF534, ZNF680, ENSG00000116957, COPS7B, SEMA4F, ANXA4, MIR3154,
ENSG00000276784, ZDHHC5, NARS2, ODF2L, FBXL6, MINDY4, SEZ6L2, CU104787.1, ALDH16A1, CSGALNACT2, DNAJC17, LEPROTL1, SNORD88C, CFAP70, SUSD3, CSGALNACT1, NOLC1, C22orf23, MAK, SLC68A1, EME1, SERTAD3-AS1, ENSG00000273269, DNTTIP1, WDR36,
LRRC78P, ITGA2B, ENSG00000268870, TECR, PCSK4, FOXD2-AS1, AC091965.1, BRICD5, NAF1, HR, DDX39B, AURKC, SNHG17, CNTN5, BBS4, ENSG00000240477, HEATR6, ENSG00000228323, GSR, TLR6, NAE1, MAP3K7, NOPCHAP1, SEC23B, FAM169A,
TIMMDC1, TNS2-AS1, MZT2A, ENSG00000239280, AP001267.1, CHRNB4, FXYD1, NEU3, H2AC11, ENSG00000275359, ENSG00000269307, NEK9, CLINT1, MID1IP1, CFAP45, CRK, AC034102.7, LOC124905119, TNFRSF10A, CHMP3, DYNC1LI1, AC011498.6, ANKS6, WSCD2, CACUL1,
ENSG00000244879, AC025442.1, HJV, AURKAIP1, YY1, RNU6-169P, TUBG2, TREX1, ENSG00000279840, RUFY3, STOM, PRRG2, TRGV7, CCDC134, ZNF862, MAP7D2, HIPK1-AS1, C5, LINC01234, ZBTB17, CORO1A, MSH2, ZNF280D, ZNF747, KANSL2,
MAN2C1, SENP2, RAB5IF, ZBTB9, POMZP3, SPOUT1, NCS1, ENSG00000204685, AC064836.3, DIRAS3, LINC01275, CMAS, PDCD6IPP2, KLHL35, SYN2, SESTD1, RDH5, MCM3, BAZ1A-AS1, ENSG00000235944, BLTP3B-DT, SDF4, AL592464.2, ATP1B1, PRKG1,
DQX1, AC006483.2, ZNF426-DT, ABHD17C, ENSG00000238164, COL7A1, CCND3, LINC00237, ENSG00000267059, ANKRD27, POU5F1, INPP5D, LINC02068, FBXO22, SELENOM, ATP7A, RNU2-63P, AF129075.1, LRRC28, FALEC, hsa-mir-423, ZSWIM1, CCT6P3, RNA5SP146, FOXK2,
TRIR, ENSG00000250282, GALNT1, ENSG00000272562, SARM1, SLC41A1, AC116036.2, EXOSC3, FEZ2, LOC101929408, RBM24, VDAC3, RGL3, AL121845.4, RNF138, ARV1, PIGZ, CHTOP, ENSG00000283528, ACTN2, CSNK1G1, DGAT2-DT, CCDC169, ACADL, INTS9,
DEPDC1-AS1, ANKRD13C-DT, SERHL, CASP10, ESYT3, ENSG00000251537, INTS1, FLNA, CD82, PRKAR1B-AS1, FAM174A, TTC33, RPS6KL1, BAIAP2L2, RN7SL657P, ENSG00000258620, CAND2, PTGR1, SIAE, ERN1, LINC02356, NKD1, DHODH, AL596094.1, LINC01547,
IKBIP, ENSG00000215838, UAP1L1, ZNF438, ATP2B1-AS1, ENSG00000230068, CDC37L1-DT, SH3YL1, CLPX, ZNF608, HERPUD2-AS1, TBL2, ENSG00000273179, SIDT2, TSPYL6, MIR4521, USF2, HOMER2, CXCR4, SMLR1, FBXO3, CDK2, HSPA5-DT, NACC2, LIN9,
CEP104, WNT10A, DNAJC13, AC087623.2, GSDMB, SPATA18, CCT3, PTK2, TP73, AC135050.5, RIOX2, MIR1538, RBM39, CATSPERD, YWHAG, CHSY3, DIP2B, TDRP, PYURF, ATP6V1B2, SLC22A11, ANP32E, AL645941.3, DEPDC1B, ENSG00000271022,
ENSG00000230641, SERINC4, RASD1, MEST, RTRAF, SDHAP3, SPC25, EXOSC10, PGRMC2, ENSG00000224093, USP6NL-AS1, LRRC32, ENSG00000267436, SEMA3F, AF129075.2, UBE2G2, RILPL2, ENSG00000004866, ACTR3B, ARL2, PPID, ATF6, BTK, CUTC, RSBN1,
ANKRD11, SAV1, AL359710.1, SPRED2, ENSG00000279346, TXNDC17, ZNF91, PKD1P6, ROCK2, MIR4425, Z98884.1, TMEM161A, ZNF516, LINC02243, PDX1, RNF185, ARRDC1-AS1, AL445490.1, DNAJC12, TBCK, ENSG00000271109, COX20, ATIC, ENSG00000205534, RPLP0,
TREML2, AC087741.1, AL645939.4, SLC25A5-AS1, PTP4A1, ZNF333, SRP14, FASTKD3, UQCRB-AS1, DARS2, MRPL20, FAM161A, UBE2Q2, NUDT9, SNORD27, ZMYM3, UTP25, ENSG00000231909, ABHD6, AANAT, NDUFA10, SSBP1, CCDC3, SNHG12, UBE2H,
ZCCHC24, SMIM2-AS1, AC068196.1, CEP83-DT, BICRA-AS2, NBPF15, SHISA8, STIMATE, AL627171.1, RAB33B, CHAC2, LETM2, EFHC2, ENSG00000259080, OPN3, KCNS3, MTHFD2, DYNLT2, AKR1A1, AC079313.2, MRS2, PSMG1, GEMIN4, ACAT1, AC009407.1,
ANGPTL6, SNHG31, CHMP3-AS1, H2BC3, SNORA71D, FPGT-TNNI3K, SEPTIN5, AD000671.3, ENSG00000223734, GNA13, RAB3C, GAREM1, DKFZP434A062, MRPL16, NDUFS2, TRIM15, PAXBP1-AS1, GIN1, LRP12, TMEM238, RNH1, RNVU1-15, DNAAF9, ADM2, ANP32B,
CHCHD4, FLT3LG, MIATNB, ANKRD54, WDR41, HEY2-AS1, MTLN, SLC25A42, NPC2, ENSG00000262831, ATP6V0C, ZNF550, AC074286.1, ENSG00000280828, SPRING1, RNF11, LOC780529, SLC9A6, STYX, RNU6-8, ENSG00000225506, CHCHD2, FADS1, COX6C, ENSG00000188707,
CETN3, EMC6, SDSL, AL512408.1, IRX3, ENSG00000280893, MTMR10, BMP2K-DT, SF3B1, AC090115.1, ENSG00000197099, PRKAG2, ZC3H12A, VPS54, P3H2-AS1, MIR378A, UBP1, LRRC36, TRMT10A, MARVELD1, AC026954.3, INTS7, ENSG00000241984, LRRC51, CCDC9,
AP1G1, COASY, PRKCQ-AS1, HDGFL3, ENSG00000260352, FEV, CEP290, RIOX1, ITGAV, RPL23A, GUSB, SEC24B-AS1, WDR45B, PNP, SNORA21, LOC105372705, NRP2, EIF4G2, RNU6-126P, NDRG4, MIR3188, MMUT, S100A11, ENSG00000283580, CRACR2A,
CYTOR, SLC22A17, GPC3, ZNF516-AS1, FAM229B, AC012313.7, TTC12, ARPC4, VPS41, SNORD41, PIP5K1A, SNX24, MECR, ALCAM, MIP, TFIP11-DT, FOXD1, ERGIC3, DNMT1, C2orf68, COA5, VPS39, RNU6-395P, STK38L, ENSG00000145075,
SERPINA5, Vault-3, UBR4, ENSG00000275515, ZNF619, DCAF6, CAPNS1, RASSF8-AS1, CD72, AL049874.3, DIPK2A, MED25, GNL2, KANSL1L, AOPEP, CYB561D2, MMGT1, FHIP1A-DT, CHP2, CYP8B1, RRAGA, ASB16, MIR6815, WDR55, AL161669.3,
ARHGAP26, BFAR, LRRFIP2, ENSG00000279271, MRPL44, GLIS2-AS1, CBLB, ZNF559, AC010531.3, SMG7, AC145285.3, ENSG00000274430, PURB, HOXA4, PPFIBP1, AC090510.2, TSGA10, TIGAR, PLA2G12A, AC005944.1, LINC02579, ENSG00000280152, PNRC1, MIR4656, ATP6AP1,
MAPK14, EXD2, ORC3, LINC01635, ACTL6B, PEAK1, GNAQ, MIR661, MRPL17, OSGEPL1, RPLP2P4, SLC4A3, UBTF, TRPS1, SYCP2, AL611929.1, DPY19L2P3, ENSG00000271949, INPP5B, ENSG00000263020, PTPRA, CR2, FBXW5, CCDC150, NIPA1,
DMXL2, TRAF5, STARD3NL, ELP5, SDHC, ELL3, FRG1BP, SCN9A, TRIM8, SNORD45A, WWOX, RFXAP, BZW1, AC011468.5, HLA-DMA, MIR760, PIP4K2A, SUPT6H, PRIMA1, FHIT, SELENOS, ANKRA2, HERPUD2, HIBCH, FOXD3,
ENSG00000260519, TUBGCP2, ST6GALNAC6-1, XRN1, ENSG00000273734, TTC9C, METTL17, EPHB4, POFUT1, ARHGEF2, MAPK6, LINC02864, LRATD2, RAD17, DOK4, SYDE2, CPS1, FAM229A, PRELID3BP5, RAP1B, SHOX2, TRRAP, PTPRH, GCA, NHLRC1,
DPH6, CCDC43, DPH6-DT, CCDC157, ENSG00000267422, ABHD3, YKT6, SMIM12, NME3, ACVR1B, SNAI1, ENSG00000236008, MAGED2, CRY2, AKR1B15, CFD, C9orf78, NCOA5, MIR5696, SCAND3, CARD19, ABCA5, TFAP4, SMU1, EGFR,
ENSG00000184220, CIAPIN1, AC068205.2, MAP3K12, LDHD, PLEKHO1, ENSG00000111671, AC005779.2, RNU1-125P, APAF1, AFG3L2, MCM9, RTN3, PTCD3, KCTD21-AS1, TFE3, ENSG00000236208, DNAJC25, TMEM52, KCNS2, LINC03040, STRA6, KIAA1328, MT1F, WNK4,
ACAA1, CARD8-AS1, ZSWIM7, PARP11, HEXA-AS1, SETD6, TBCA, DIS3L2, TATDN2, STAM-DT, CNPY4, ENSG00000272524, ENAH, RANBP3, PPP1R15B, NIFK-AS1, AKT3, ZNF565, CENPN, HS1BP3-IT1, SLC25A17, FAM241A, CDC42EP2, RABGGTA, APH1B,
SNORD12B, GTF2I, AL033504.1, PTPN11, ME1, EXOC1, ANKHD1, CCNG2, FN1, TUT7, ARHGEF28, USP22, ITSN2, TRAPPC11, BTN2A3P, NT5DC4, TNKS, AC063976.1, UBN1, TAOK2, THADA, ENSG00000267681, PLEKHA8P1, C1GALT1C1, AC136475.7,
ZNF844, STUB1-DT, ZMYM2, CLK2, PRDM2, MYO1D, ENSG00000242073, CD55, CEMIP2, TOPBP1, PRR16, LPGAT1, PTPMT1, DECR2, ZNF189, SOCS3-DT, TRAPPC1, KLHL20, ENSG00000268614, GP6, CHD1L, ENPP2, TMEM106B, ZBTB43, ING3,
RNU4-38P, PAWRP1, CT66, ZNF304, PITX3, ENSG00000256073, ZNF408, PDE2A, CMC4, EBP, ENSG00000255517, NEU1, APOM, GNPTG, NDUFAF2, ADGRA3, TSPAN10, AC074327.1, ENSG00000268163, VEGFB, SRP72P2, ENSG00000254678, IGF2R, WNK2, GCSH,
POLK, TENT5B, AC027307.1, PIK3C3, AAAS, SNORA10, SWAP70, AC009093.4, PRKAR1A, ENSG00000272657, GBX2, ZNF644, NT5DC3, PCGF2, POLR2J3-UPK3BL2, KPNA3, DLAT, ENSG00000269646, ENSG00000232273, ENSG00000272502, FKBP4, TOB2, HSPA5, MIRLET7A1, GAPDH,
LOC105371762, SNTA1, AC135178.4, ENSG00000259275, DAZAP1, KCNMB2, TZMP1, IFT172, UROD, MAGT1, DOCK11, PGCKA1, TASP1, MED17, AC004477.2, AC010761.6, VPS8, H1-2, MIR183, OTUD1, ERCC2, TRMT9B, ALKBH4, LOC124900430, OSBPL1A,
TOX4, ENSG00000224032, AC006449.2, MIR320A, CKLF, TPP1, PBX2, SNORA21B, ATP6V1G2-DDX39B, MAP2K1, LAD1, RNA5SP532, RNF20, GTF3C5, NKX2-5, ARHGAP30, RNPC3-DT, TUBB4A, MPI, ENSG00000267314, RAD51, MCL1, FAM237B, RN7SL15P, CHROMR,
VEZT, ENSG00000257303, CDH2, MED7, ENSA, ENSG00000156273, ENDOV, PRIM1, PKDCC, RNF214, MKKS, DNAH2, NEIL2, LCDR, FCRLB, MIR6892, DDX59-AS1, CDK14, ZBTB44, RNF122, RHNO1, ZNF343, HIVEP1, AC007292.2, SRP9,
PRR4, SMG1P3, ONECUT2, B4GALT3, AL645608.7, MUL1, AGPAT2, UVRAG, SLC9D1, MAMSTR, PIGV, GMEB1, CREB3L4, PIPOX, FUS, ENSG00000235513, H2BC4, MRPS5, SMIM10L2A, CEBPD, SHC2, LDAF1, TOR1A, BAZ2A, SLC25A26,
MYC, CLIC1, IRF6, RPL39, ENSG00000228288, SNORA30, AC068580.1, FLNB, ST8SIA6-AS1, PODXL, PFKFB2, AC009560.1, PURG, LOC124909376, ZFHX2, ENSG00000226419, FOSL2, ZNF513, ETHE1, COX6A1, DLX1, ANO9, PAXIP1, KLHDC8A, SPTB,
ASPSCR1, GRIN3B, AL662797.1, IKZF1, TIMP1, SPAG6, NDC80, NUDCD2, CADM2, AC024060.1, CCDC124, CCDC78, CRELD1, SESN1, RGL2, DCAF7, FGF14-IT1, BRI3, MAFF, PSMB5, FAM90A1, SEMA4G, MRI1, ENSG00000260018, NEMP1,
ENSG00000227543, TRAF1, XPOTP1, SLC25A1, ZNF571, KLF3, SCO1, ZNF736, LINC01191, SCUBE1-AS1, PDXDC2P-NPIPB14P, AP3M1, PIN1-DT, CMBL, MIR548AW, ENSG00000228933, SSR4, VANGL1, NOTCH2, SYTL4, DHRS7, PARP6, NEMF, CSNK1G3, COMMD3,
AC025766.1, SYNPO2, SQSTM1, ENSG00000259059, ZNF260, DDX51, MED8, ENSG00000256248, DENND5B-AS1, TUT4, SEPTIN10, ENSG00000232725, ACSM5, NAA38, MEGF8, SLC41A2, SGK2, NRL, ATP5MGL, TMEM63C, ENSG00000237438, HSF2BP, ENSG00000235338, RLF, ELF1,
ARHGEF37, SGTA, ENSG00000257252, RAB3B, HEBP1, FADS3, ENSG00000270316, MRPL24, CGGBP1, PPP1R27, GNAI3, SFXN2, RAB11FIP4, PLD1, VPS51, TCF4, ENSG00000271002, AL356441.1, LOC729732, KNL1, ENSG00000263551, CRACD, MRPL10, NUP93, AC142472.1,
ACSM2A, WNT5B, SEC16A, CCDC71L, COQ10B, RAPGEF3, VRK1, COLEC11, AHR, H2BC20P, RNU6-9, LINC01134, MARCHF5, PELATON, MARS1, FAM89A, SMC3, PSME2, TOMM5, DENND3, RASGEF1B, MCTS1, ZBED5-AS1, FOXN2, AP000547.3,
IL17D, AC004233.3, TRIP6, ICMT, MIR200C, ENSG00000178636, KCTD17, MCAM, EZH1, ENSG00000202360, SLAIN2, YAE1-DT, NUDT13, MIR4692, RBP1, ZNF582, NUP98, PAICS, GET1, SWT1, AC090826.2, ENSG00000226043, GNB2, PMEPA1, PCM1,
STAT5A, DISP3, ENSG00000235151, GOLGA5, RBM33, LAMTOR5, RPL19, ZBED4, AC092143.2, UPF1, IFT20, IDE, LINC00879, TMEM8B, MAP7-AS1, H3C7, SCFD2, ZNF543, ISY1-RAB43, STEAP3, SOX18, PACSIN2, WAPL, ATP4A, AC010997.5,
ADCY1, NPHP3, ARID3C, ENSG00000227540, CCDC92B, LINC01300, MIR4512, HEXD, SNORD34, ENSG00000141979, ELOVL2-AS1, SYVN1, MYRF-AS1, CENPX, TLNRD1, CAST, ENSG00000248235, ZNF473, AC012485.1, SNRPA1, ORC2, AC020934.2, SNORA38, PREP, RBM47,
TCTN1, LOC100422399, ENSG00000163602, ENSG00000278963, SSBP2, PRICKLE1, RASGRF2, PYCARD-AS1, AARS2, MTCH1, PELI1, ENSG00000260005, ZNF92, STX1A, LOC124900449, MRPS16, WT1, DDA1, ENSG00000229931, INAFM2, ARHGAP4, NRM, EFCAB13, ENSG00000169253, POLR3D,
AL592494.2, MIR4733, NDUFA12, RBAK-RBAKDN, AP001496.2, KLHL11, ABCA15P, KLK2, ENSG00000235316, CC2D1A, RDH10, MRPL23-AS1, ENSG00000258311, GOLGA8B, NDUFB9, NT5C3A, NUB1, ENSG00000279212, ZNF484, ENSG00000262583, EXOSC8, SLC2A1, AC016876.3, MTFP1, AC008686.1,
RFNG, ENSG00000273724, RPS6KA1, SCD, ZSCAN2, EOLA2, TPGS1, PFKM, TAOK1, LGALSL, EXOC1L, GUCD1, SMAD2, NXPH3, MTMR4, RBMXL1, MIF4GD-DT, CTB-1I21.1, SUN1, GOSR2, AIP, ZNF528, FAM107B, HCG27, CDC42EP3,
STK38, ZNF652, FIP1L1, SYNE3-AS1, ENSG00000261303, ENSG00000273345, ENSG00000274605, ZDHHC13, MAPK1, SLC71A1, RASSF1-AS1, DCUN1D5, CPEB4, RN7SL470P, AC233280.1, AC134978.1, C12orf43, LRIG2, HTATSF1, KANSL3, TOR3A, URB2, AC091564.2, HSBP1L1, NLRX1,
BRI3BP, LAMA3, SPATA6L, AIMP1, MTPAP, DCAF4L2, AC008592.2, IMP4, IGF2-AS, ARL2BP, LOC105370103, LAMP3, ENSG00000254027, D2HGDH, RPS26, ELOA-AS1, GOLIM4, CPNE7, ECHDC3, SEL1L3, CDC42BPB, LINC00467, AC026803.2, KAT8, AC073389.1,
LOC105371200, RFXANK, AC016586.1, CTXND1, PARP14, FAM227B, AC025287.2, ZDHHC1P1, MTMR12, ENSG00000225446, ZNF653, ZSCAN29, ENSG00000224786, MCF2L2, DDIT4, ENSG00000176222, CX3CL1, CRIPT, DGCR2, CCNI, MACROH2A2, ZFYVE26, RPA1, ENSG00000272822, OST4,
GNPDA1, GINS3, ENSG00000228415, RGN, KLHDC7A, PRSS27, TPRN, RCOR2, RDH13, RNFT2, STT3B, LOC100507053, USP38, ABCD4, RNPEPL1, AC104472.1, CENPS-CORT, TGM2, LOC388282, SZT2, NRP1, BNIP2, RAB15, HES1, NDUFB3,
EPAS1, ZNF670, TBL1X, GABARAP, DEK, NIPSNAP2, PPM1B, HLCS, APH1A, TRMT61B, SLPI, UFSP1, AKNA, RBM23, AC011461.1, SLC66A3, LPP-AS2, SLC36A4, LINC01315, AL354836.1, ENSG00000281527, MTFMT, DBNDD2, ATP6V1D, ABHD12,
MRTFB, CD7, OLA1, FBXO46, PPP4R4, ZNF384, MGAT5, MIR99B, EEF1B2, MIR6766, TMEM144, DUSP21, CACFD1, TARS3, ARF4, CD24, SNRNP27, CCHCR1, USP24, PLEKHG5, LDLRAD4, GZMM, LZTS2, STEAP2-AS1, AC010319.3,
CENPQ, TMEM67, AUTS2, AC012676.3, CCDC92, ELOVL3, UQCR10, TTBK2, TLE1, NLRP14, PABIR2, UNC119, LINC02202, DIPK1A, PSME2P3, IGSF3, AL137060.3, MIR608, ZNF709, ENSG00000268364, KILH, SOCS2-AS1, ERV3-1, BAZ1B, HSPG2,
HMGN5, CXorf49C, ZNF282, SLC52A2, ENSG00000259409, GSTA4, RNU6-387P, C19orf47, PITPNM1, BUD31, ENTPD7, LINC01162, YAP1-DT, PCOLCE-AS1, DNAJC8, MORF4L2, COMMD10, ENSG00000273025, LINC00939, OSBP2, HYLS1, SLC25A40, WRAP53, SLC2A10, RDM1,
CLGN, ENSG00000260851, INTU, TLCD2, FBXL16, UTRN, SERPINI1, AP001363.2, EEF1AKMT2, C5orf34, NKX3-2, TMC5-AS1, VPS25, CTTN, ENSG00000235698, CNN2, TRADD, ENSG00000270504, EDEM3, BCAN-AS2, RASL11A, ENSG00000250900, ENSG00000223799, GMPS, PRORP,
CHIC1, KARS1, CCDC18, COL18A1-AS1, ERGIC1, HIST2H2AA3, TREH, MIDEAS, ARHGEF10L, PPT1, PSD2-AS1, TPPP, JTB, FADS6, RAB17, ENSG00000228638, WFS1, LINC02901, ENSG00000223813, AC115618.1, RPL37A, ANKRD46, TNRC6B, NGDN, AC091173.1,
SRSF1, PPM1N, SNRPE, ENSG00000275069, POLR2F-AS1, IRAK1, PACS1, RPP21, ENSG00000256594, TRAPPC8, AL022328.3, ZNF93, ZNF594-DT, ENSG00000264187, RMP24, ENSG00000254812, FAHD1, TICRR, MRTO4, ENSG00000229299, ERGIC2, RGS9BP, NCF2, HEIH, WBP11,
TTC39C-AS1, CABLES2, SEC61A1, LOC124904535, LINC00680, ECHDC2, MATN3, CTNND1, DPM3, OVOL3, AMFR, PLEKHG2, ARHGAP11B-DT, ENDOG, STOX1, ERG28, RNASE4, FREY1, MTND1P9, CFAP126, TGOLN2, EGR1, CLCNKA, CASP6, KDM2B,
SLC39A3, ACBD7, ZNF552, MIR4453HG, TCF7, ENSG00000268400, ZNF83, ANKZF1, SPDYC, AL691403.2, MAD2L1, MTHFR, TAP1, TUBGCP5, SLC25A6, NTNG2, ENSG00000269859, RPL26, AC051619.4, USP19, ENSG00000270069, CDK5RAP1, ENSG00000265401, TEX22, CDK6-AS1,
POU2F3, ENSG00000258666, TAGLN, ENSG00000224713, CDK5, AMIGO1, BRD3OS, RAB3GAP2, MLLT6, UNC93B1, MNX1-AS2, TADA2B, TMEM131, DOCK7, NFKBIL1, CCT4, MIR3613, AC017104.1, LTA4H, KHDRBS1, USP44, DHX57, HSPA8, PAWR, ZNF169,
ENSG00000257327, DNAH7, ZNF446, CHKB-DT, TMEM182, ZNG1E, MBNL1, PAK4, FRMD4A, PRDX3, PIK3AP1, ZNF254, ENSG00000226386, TNFSF12-TNFSF13, LRRFIP1, NOP56, ZNF134, TMEM203, MAIP1, C3AR1, LGALS8, ENSG00000226756, NQO1-DT, AC011466.1, CUL9,
MAP3K20, KCNH2, NBPF3, FAM181A-AS1, MRPL19, ZNF426, EXOG, ERI1, TRIP11, TANK, KLHL12, TCTN3, ERCC8, SLC50A1, MSANTD3, RAB11FIP2, ENSG00000119660, ICAM2, VWCE, ZKSCAN4, MIPEPP3, CNTROB, ZNF22-AS1, MAGI1, CENPC,
CUL5, PIERCE2, XBP1, LOC124904478, KIF27, PKN2, MMP24OS, CTSZ, CNGA1, CHN2, ENSG00000259577, KLHDC7B, FBN1, ZNF888, MTBP, UGDH-AS1, SOCS5, AL133343.1, TNFRSF10A-DT, PAX8-AS1, MFF, PSMD14, SAMD15, ENSG00000283208, KARS1P2,
MCRS1, DIP2C, PLOD3, ATAD5, RNF121, STARD5, NLN, ZNF574, AAK1, BCL7B, DOCK9, ARL6IP6, OCLN, ENSG00000196826, AC005537.1, AC244453.2, PDK2, LOH12CR2, TRMT11, ZIC5, DHH-AS1, ZC2HC1C, PRR14, REEP6, PPIEL,
STARD6, LINC01029, HPGD, POPDC1-AS1, XRCC1, ENSG00000258999, VPS13A-AS1, FHL1P1, ZMAT1, RBBP5, SDC3, GTF2A2, SIVA1, ACAP2, ENSG00000180015, ENSG00000266441, TMEM150A, TMEM116, ENSG00000255144, PIK3C2B, RASSF5, POLR3K, AP5Z1, CTNNBL1, CPSF2,
KIAA0319L, SLC10A7, RNF4, ENSG00000255104, ZFAT, OXA1L-DT, AC084018.1, FKTN, TRIM16L, MFSD1, SENP8, WDSUB1, ENSG00000256566, ENSG00000264066, MAP3K10, HERC1, POP7, AC067930.3, TOMM20L, FXYD7, STING1, GABRB3, HAND2, ENSG00000245694, VMA22,
GOLGA4-AS1, SDHA, SLC25A46, VASP, HSPA4L, SAE1, ENSG00000125514, IFI30, H2AC8, AKR1B10, RPL10, VRK2, BFSP1, CSRP1-AS1, PCBP4, LRRC74B, LRRC7, GDF15, AC015795.1, ZNF3, SNAI3-AS1, USP5, SPEN, HBM, TMEM14B-DT,
LINC02724, DNMT3B, MRPS31P5, PLEKHJ1, KIF2A, ENSG00000186152, PIK3CA, RNVU1-1, ENSG00000226767, TSPAN14, APBB2, YWHAE, SELENOI, ENSG00000181222, MBTPS2, CUEDC1, BRD9, ENSG00000279035, RHOC, FOXL2NB, LINC02893, TYMS, AC092338.1, SHTN1, APOE,
PIK3R2, LINC01145, FAM181B, FOXP2, USP54, ENO1-AS1, LOC105371430, OGFRL1, RELA, RIC8B, ZNFX1, ENSG00000277072, MACC1, PPP6R2, PXN-AS1, YIPF3, ITPR1-DT, CDS1, MBD3L1, SH3BGR, XPNPEP1, ENSG00000260778, ENSG00000254554, TAF5L, RHOT2,
SAMD13, GCAT, ENSG00000269019, AKR1C3, FOXP1, MAPK1IP1L, ZNF771, FRG1HP, MRPL52, ZNF627, PPP5C, ENSG00000273628, DET1, THOP1, POLR3B, SRGAP2C, CHD2, PLD2, DDOST, RGS12, AKAP3, FBXL14, MIR6891, PPCDC, AC069213.1,
FBXL20, ARL6IP1, RYR1, RDH10-AS1, LIMD1, RASSF8, VPS36, SLC38A4-AS1, PPP1R14B, ZNF419, FGF13, MBNL1-AS1, BRWD1, ENSG00000255182, ENSG00000279372, BLVRB, LINC02166, CCT5, ENSG00000226445, RALY, MEX3C, ENSG00000278045, C1QTNF1, ZNF540, TMEM126A,
TPTE2-AS1, ENSG00000258376, HSBP1, RILP, BTBD3, TNFSF9, PRPF39, NCK1-DT, USP1, MINDY2-DT, TMED1, EPO, SH3BP4, BZW1-AS1, ENSG00000203414, HUWE1, MYH10, ENSG00000182621, PPP3R1, HMGN4, NR2F2, RPL7AP15, SPRTN, FAM86JP, EFR3A,
ANKRD33, ENSG00000204003, CLN5, LCN15, GABARAPL1, CST3, ENSG00000272068, ENSG00000266501, ENSG00000229273, POLR1B, NKAPD1, ZNF775-AS1, CDC34, RGMB, ABRAXAS2, LINC03235, MAT2B, ENSG00000267416, CXCL2, SLC2A11, C1QL1, EGLN1, BEAN1, DUSP18, PLCL1,
PHLDA2, PCCA, SEMA6C, NAXE, ILRUN, AC104662.2, HERC3, GCC2-AS1, PEAK3, ENSG00000237499, DYNC1I2, ZNF718, RMDN1, ENSG00000230385, BBOF1, DGKH, C5orf63, AC005381.1, LOC105377155, PTBP3, PSMB7, AC083843.2, LINC02535, SMIM1, RPL23AP79,
DNMBP, BLOC1S5-TXNDC5, ZNF836, MKS1, ENSG00000249319, ATP1A1, IDI1, GTF2IP4, ENSG00000260342, ENSG00000280414, EFNA1, LRFN5, MIR1302-3, TRIM32, ENSG00000224277, CTSV, MGAT4B, SYDE1, MBOAT7, DHX38, LRRC47, CEP70, ENSG00000213297, ARHGAP9, AP006287.2,
SLC75A1, ENSG00000276089, LASP1, ENSG00000255507, PLEKHA1, AC008945.1, ASB8, SOAT2, LYPD3, TNFRSF1A, ORAI2, FGG, NIPBL, TYSND1, PYCARD, KANSL1, RN7SL132P, TTBK1, MUC4, ZNF142, AC100793.2, RAMP2-AS1, CFAP161, LINC02175, ENSG00000260641,
PANK4, MRPL51, ENSG00000264772, AL513211.1, SPATA2L, ZBTB4, SNHG25, SELENBP1, PCCB, DPH2, LOX, ENSG00000280194, P2RX6, ZNF140, LOC124904154, ASCC1, AL117335.1, PLPP6, MSI1, SLC25A35, AC108673.2, AC010719.1, PDCD4, ETF1, LINC01143,
DDX3Y, USF3, SCO2, DDX41, ENSG00000253569, SPACA6, NECAP1, AGTRAP, KIFAP3, RPL34-DT, HSDL2, ZNF56P, RNASEH1-DT, ZNF488, SLC35C1, NDUFB2-AS1, OGT, KIF2C, PTPN2, AKR1E2, ABCC4, EOLA2-DT, NEO1, ENSG00000204055, TGFA,
GRSF1, HEPH, RASSF1, TOMM6, ENSG00000261029, SLC7A9, ACAD11, COP1, ACSM3, ENSG00000227755, RPS2, BOK, AL109976.1, ACTG1P25, ENSG00000215154, ENSG00000231345, TMC6, RPL36A-HNRNPH2, SLC7A2-IT1, FAM111A, TECPR1, MATCAP2, SHLD3, ENSG00000258101, PODXL2,
OXA1L, ETV6, SCAF8, SNX14, RPL12, CNOT2, GALNT7, SMTN, ENSG00000273571, LINC02583, DPY19L4, ACOT7, NR6A1, KHDRBS3, STARD4, LENG9, ENSG00000234569, IVNS1ABP, AKAP17A, TGFB2, BTD, MAFA, PDE8A, ENSG00000279691, AL392172.1,
NTAQ1, CIBAR1, AC008764.7, CIMIP6, LCN2, SEC11A, ZNF341, CCDC39-AS1, TMEM140, HNRNPF, CLIP2, PARPBP, DUS3L, RBM26, DEDD2, TLDC2, MICAL3, EPS15, ENSG00000256646, ZC4H2, ATP5F1D, SNORA71A, DELE1, ATP5MC2, RARB,
INTS6L, MTA1, LMNB2, RIMOC1, ALG5, SHANK2, EIF4A3, AL118522.1, LOC100652758, NDUFB7, LEF1-AS1, LOC105371240, IGF1, IRAG1-AS1, RASSF3, TNFRSF8, GLS2, CDK6, SLC43A2, TRAP1, DCTN6, UBXN4, MED29, GINS2, RPS3,
TMC7, UNC93A, AC067750.1, ZHX3, HADH, FOXD3-AS1, FAAH, SLC5A9, ATXN7L2, AC078850.2, ENSG00000234556, FLOT1, ASXL2, GNG3, MIR6798, RNF19A, SNORD18B, ISG20, ENSG00000262660, AC008760.2, ENSG00000203497, DNAJC3-DT, SLC19A2, RPL26L1, C6orf132,
TACO1, ENSG00000235084, CBX3, ENSG00000259657, NSRP1, STARD8, CFAP263, SLC12A9-AS1, OGA, ST3GAL1, ARID5B, AC012615.1, AL365295.1, SRSF4, PEBP4, DUT, ENSG00000224086, CDC40, TBC1D10A, GRHL3, HSP90B1, IDH2, LOC105376892, ANKRD39, SNORD58A,
INHBE, AFF4, ZNF217, AC009126.1, SNORD86, ENSG00000261130, AL731577.2, LAS1L, ABTB2, RABGAP1, ENSG00000225039, TTLL13, CD320, NEIL1, DDX24, LINC00620, SMIM32, CTSO, ENSG00000244300, NR2F6, ZC3H7A, BRD1, KRABD3, LPP, LINC02029,
ENSG00000223508, RPSAP31, HGH1, PATJ, COTL1, ENSG00000253618, TAF3, AL512791.1, DTD1, ENSG00000228695, HSF1, NAA10, GDPD1, AC105935.1, DHX16, ICA1L, ZCWPW2, FAM193A, LOXL1-AS1, MICALL1, ZFAND3-DT, SNHG5, METTL9, KCTD19, CYBA,
B2M, SKIC8, ZNF441, ZNF699, CIB1, KCTD6, IGKV3-20, FAM20B, KIF26B, MIR7155, ERBIN, AC130343.2, RHOBTB3, CHCHD6, CENPE, ATP5F1A, MIR4638, MSL3P1, WRN, ENSG00000234927, CLPP, PGAP1, MIR548AL, SERPINB9, ZNF410,
ENSG00000276019, PPM1K, GRAMD2B, ARHGAP40, WDR12, SERGEF, CROCC, FAM13B, CCSER2, ENSG00000231294, COX14, ENSG00000257488, C11orf24, NDUFA11, ENSG00000277830, RAB6A, GNB5, RECQL, FBLIM1, LAPTM5, SLC7A1, FAM20C, ENSG00000159216, PRSS30P, KLB,
CCDC146, CHTF8, TCHP, LOC107985020, C9orf43, CT75, ENSG00000227113, ADH6, SLC39A14, TRIM50, MAPKAPK2, PLXNA3, TATDN3, ZNRF3-AS1, IL12A, LRRC8E, LLGL2, AC078852.2, SNORD19, SPECC1L, CDIN1, ENSG00000231154, VGLL4, TMEM87B, HACL2,
LOC124904767, TK1, RDH14, ZNF160, ATP5MF-PTCD1, CENPH, STARD9, UBAP1, ENSG00000273331, POFUT3, CNOT7, JPT2, RNU6-299P, RN7SL472P, FAM114A2, AP001062.1, TOR1B, LTB4R, FTO, ATXN2, UBE2S, U8, ENSG00000252211, BCAP29, RCOR3,
TRGV3, GGA3, ZNF165, ZNF546, ACADVL, CXorf58, AEN, ENSG00000272969, ENSG00000270604, NDRG3, BARHL1, DNAL1, GORASP1, NR3C1, AP001972.2, ENSG00000259843, ALG12, ARL5B, ENSG00000279884, FAF1, RTN4R, PUM1, RRP9, NEDD9, ENSG00000270839,
SELENOO, NOC2LP1, ZFP69B, SNORD59A, DDAH1, ZNF549, ZNF687, NAALAD2, FBXL5, NPRL2, EPB41L2, MISP3, ENSG00000283189, PFN2, STXBP5L, SLC30A4, SIRT4, HSDL1, AP1S1, POLG2, PRPF18, ATP6V0A1, ENSG00000248727, VARS2, SNORA9,
MIR3176, SLC51B, MEIOB, ZNF700, ENSG00000245112, SIAH1, CRYM, AC012150.1, DNAJC27, MAHAC, CCN1, CTAGE7P, NEXN, ENSG00000230021, ZNF662, EFNA4-EFNA3, KTN1, MATN1-AS1, TUBA4B, HOXD1, LBHD1, ZNF875, SFN, LINC03011, DUT-AS1,
GGA1, STARD13, SYF2, GALNT10, MORN1, ENSG00000234800, H3C1, DALRD3, S100A4, PLSCR4, MTCP1, RHPN1, SEC1P, ASPDH, ENSG00000279063, CPNE3, ENSG00000267990, RPE, HYPK, AC010761.2, SPEN-AS1, CIDECP1, KIAA2013, NMT1, MMAB,
RNF32, AL583722.2, ELP1, AC091588.1, TYRO3, FABP3, ANKRD12, ING1, TBC1D10C, ENSG00000223804, CAT, IL18R1, AL356310.1, ENSG00000188086, KLHL14, ENTPD6, STX18-AS1, CBX7, SMPD1, RFX2, TIMM29, BMP1, POLDIP2, PNRC1-DT, REV3L,
RPL7AP77, B3GALT4, MIR6745, TXN2, ENSG00000232332, ENSG00000262728, PITPNC1, PEX11A, SDHB, ENO3, PIGF, ZNF789, SRRD, CSAG1, PEX1, SNAI3, RNF126, TDH, MOGS, RPUSD4, KIF11, GLO1, ENSG00000277112, AP2S1, SIRT1,
FAM193B, MAK16, SNORD1A, MAPK6-DT, LINC02506, UIMC1, COG6, MPHOSPH6, ZNHIT1, ATRN, RNU6-563P, DNAJB4, PTP4A3, PIP4K2C, HK1, BRD4, SLC6A8, SLC60A1, AC063948.1, ARHGAP28, EMC3, DYNC1H1, FKBP1A, PSMG2, AC068987.2,
GNAT2, GOLM1, AGAP3, RALB, NUP188, MEX3A, LRRC37A5P, UCHL3, ZWILCH, HECTD2, AL031714.1, MARVELD2, LOC105369167, BMS1P4, ZNF738, AMHR2, C9orf72, MVB12A, CCDC126, JMJD7, PNPLA7, FAHD2B, ENSG00000261459, ZNF561, TMEM120B,
NEUID, NDUFB1, GPC1, ENSG00000279601, KIF23-AS1, NEDD1, KCNE3, ENSG00000231160, TRMT1, RBM43, PMS2CL, ARHGAP5, CDIP1, MIR1180, BRAP, SOCS6, HINT2, ENSG00000273217, NUDT19, DORIP1, AC025257.1, MIR4519, PGPEP1, NRIP3-DT, ANKRD13B,
MRM3, DPH5, ATN1, SGSM3, PANK3, RNU7-27P, TRPV4, RBM42, ENSG00000267676, ANXA5, PLG, ENSG00000259316, FANCI, RPAP2, ZNF687-AS1, PCGF5, CYB5D1, ENSG00000278822, ENSG00000204060, COMMD8, OTULIN-DT, ENSG00000275646, NRDC, CCDC117, AK1,
CCNO, PDLIM1, U47924.2, ENSG00000235058, L3MBTL4, USP21, HCFC1R1, JAGN1, SEC24B, RNU6-218P, MIR142HG, INF2, AC140725.1, TMEM267, ENSG00000274922, WRNIP1, AK4, APBB3, AMBP, TBC1D15, SH2B3, TNIP1, AP000347.2, SORT1, AP4S1,
IDH3G, SNORD1C, SSMEM1, MPIG6B, ZFP64, FCGRT, EIF4A1, AC113189.1, SETDB2, LPIN1, COX7A1, CR382287.2, RBM18, NMUR1, SCAANT1, PSAP, MIR4746, POLR3C, GTF2H4, DNAJC4, ST3GAL6, APOBEC3B, HOXC6, RSBN1L, AKAP7,
SRM, RLIM, SLC25A20, CA5A, TTC6, FHIP1B, LINC00958, EXOSC6, TAFAZZIN, AC036214.2, TIPIN, CCDC194, KLHL7, WWP2, HECTD1, SLC4A1AP, ENSG00000259347, MIR4727, CATSPERH, ZMIZ2, FYB2, ENSG00000280161, CAMK2G, LURAP1L-AS1, HYOU1-AS1,
NKAP, AC069148.1, SAGE1, MIR106B, CALCOCO1, AP001269.4, LRRC42, ALDH4A1, RPS3A, RIMKLB, AC136698.1, LOC105376944, RCBTB2, SNAP23, ASS1, ENSG00000250622, ARGLU1, PPP2R3B, LEKR1, COQ9, EMILIN1, INTS6-AS1, ILK, TIGD1, ENSG00000105889,
ZC3H6, C11orf98, SEMA3G, FXYD2, BATF, LGALS1, EPHA1, AC073314.1, CCDC30, CSTF2T, AP001160.2, ZNF81, ENSG00000237004, INVS, MCIDAS, ZNF276, ENSG00000259053, VAMP1, YME1L1, MTERF4, ENSG00000144455, DACT3-AS1, PSMB10, ACVR2A, AC145207.7,
RIPOR1, HSPA1A, TRIM46, RNU7-1, C21orf91, LINC01090, HS6ST1, ENSG00000280987, ADGRG1, RABGGTB, SURF6, TTL, ZNF257, BCL2L11, ENSG00000225264, SDF2, ENSG00000271380, CLCN7, DHRS2, CLIC2, KIAA0040, GDNF, KLHDC2, AC080188.1, RBM6,
RPS15, WASF2, WDR76, SEC61B, ATP5MG, THUMPD1, RASGEF1A, CARHSP1, LINGO1, RWDD2B, HOTAIRM1, ENSG00000255139, AC087749.2, AC008734.2, ASTN2, LINC01607, GPR63, PUSL1, ENSG00000225205, ENSG00000184414, TATDN1, GNB3, DENND4B, GEMIN6, GYPE
